Organism: Schizosaccharomyces pombe
Source: PomBase single-locus phenotype annotations

Genes whose perturbation gives this phenotype (1):
- tor1 (TORC2 serine/threonine protein kinase Tor1): tor1delta (deletion, Chromatin immunoprecipitation experiment) PMID:29632066

Phenotype: decreased histone H4-K20 dimethylation at subtelomeric heterochromatin during vegetative growth
A cellular process phenotype observed in the vegetative growth phase of the life cycle in which dimethylation of lysine at position 20 of histone H4 in heterochromatin at subtelomeric regions occurs to a lower extent than normal.
Identifier: FYPO:0006753
Synonyms: decreased histone H4 K20 dimethylation at subtelomeric heterochromatin during vegetative growth; decreased histone H4-K20 dimethylation at subtelomeres during vegetative growth; decreased histone H4K20me2 at subtelomeric heterochromatin during vegetative growth; decreased histone lysine H4 K20 dimethylation at subtelomeric heterochromatin during vegetative growth; reduced histone H4-K20 dimethylation at subtelomeric heterochromatin during vegetative growth
Parent terms: is a decreased H4-K20 dimethylation during vegetative growth
